Organism: Homo sapiens
Source: Enrichr library Rare Diseases GeneRIF Gene Lists
Set type: genes associated with a disease
Resource: https://www.ncbi.nlm.nih.gov/gene/about-generif

Genes (12):
SOST ADAM28 LOXL2 COL1A1 BMP1 LRP4 LRP5 RUNX2 TNF LRP6 VDR DKK1

Set: Sclerosteosis
